TMEM38B (Homo sapiens): relations recorded in MSigDB transcription factor motif sets

TMEM38B has its expression controlled by LEF1; NRF1.